# DNA replication (GO:0006260)

Organism: Caenorhabditis elegans
Source: WormEnrichr library GO Biological Process AutoRIF
Set type: genes linked to the term through PubMed papers that mention both

Genes (55):
air-2, apx-1, atz-1, brc-1, brc-2, brd-1, bre-4, C53H9.2, cku-80, csb-1, cul-2, cyb-3, daf-16, div-1, dog-1, exo-1, exo-3, fan-1, fcd-2, flp-18, flp-21, gen-1, him-6, htp-3, hus-1,
ida-1, ipp-5, jmjd-1.2, lag-2, lig-4, lin-12, lrr-1, mrt-1, mus-101, mus-81, nth-1, pri-1, pri-2, rad-51, rml-5, set-25, sgo-1, slx-1, smc-3, smo-1, ubxn-3, ufd-1, vep-1, W09C3.4, wrn-1,
xpa-1, xpc-1, xpf-1, Y47G6A.18, Y47G6A.19
